Organism: Homo sapiens
Source: Enrichr library Rare Diseases AutoRIF Gene Lists
Set type: genes associated with a disease
Resource: https://amp.pharm.mssm.edu/geneshot/

Genes (57):
- REN (renin)
- SPRED1 (sprouty related EVH1 domain containing 1)
- ERBB4 (erb-b2 receptor tyrosine kinase 4)
- INS (insulin)
- NOS3 (nitric oxide synthase 3)
- WNT2 (Wnt family member 2)
- VEGFA (vascular endothelial growth factor A)
- TGFB1 (transforming growth factor beta 1)
- MAP2K2 (mitogen-activated protein kinase kinase 2)
- ZIC3 (Zic family zinc finger 3)
- TBX4 (T-box transcription factor 4)
- RHO (rhodopsin)
- FSTL1 (follistatin like 1)
- HP (haptoglobin)
- DKK1 (dickkopf Wnt signaling pathway inhibitor 1)
- PAG1 (phosphoprotein membrane anchor with glycosphingolipid microdomains 1)
- EFNB2 (ephrin B2)
- EP300 (EP300 lysine acetyltransferase)
- PDGFA (platelet derived growth factor subunit A)
- HSPA4L (heat shock protein family A (Hsp70) member 4 like)
- SPRY4 (sprouty RTK signaling antagonist 4)
- KIT (KIT proto-oncogene, receptor tyrosine kinase)
- NKX2-1 (NK2 homeobox 1)
- GAN (gigaxonin)
- CCN2 (cellular communication network factor 2)
- SMAD2 (SMAD family member 2)
- CHD7 (chromodomain helicase DNA binding protein 7)
- PTER (phosphotriesterase related)
- ITGA3 (integrin subunit alpha 3)
- MAL (mal, T cell differentiation protein (MAL blood group))
- FGF10 (fibroblast growth factor 10)
- COIL (coilin)
- SOX2 (SRY-box transcription factor 2)
- TBX5 (T-box transcription factor 5)
- MAP2K1 (mitogen-activated protein kinase kinase 1)
- SPRY2 (sprouty RTK signaling antagonist 2)
- HS6ST1 (heparan sulfate 6-O-sulfotransferase 1)
- STRA6 (signaling receptor and transporter of retinol STRA6)
- ITGA6 (integrin subunit alpha 6)
- LPA (lipoprotein(a))
- SACS (sacsin molecular chaperone)
- WNT2B (Wnt family member 2B)
- TTF2 (transcription termination factor 2)
- BCR (BCR activator of RhoGEF and GTPase)
- PAX8 (paired box 8)
- COL1A2 (collagen type I alpha 2 chain)
- SPRED2 (sprouty related EVH1 domain containing 2)
- TEF (TEF transcription factor, PAR bZIP family member)
- ITGA8 (integrin subunit alpha 8)
- TTF1 (transcription termination factor 1)
- HSPA4 (heat shock protein family A (Hsp70) member 4)
- HS6ST3 (heparan sulfate 6-O-sulfotransferase 3)
- GAL (galanin and GMAP prepropeptide)
- ACD (ACD shelterin complex subunit and telomerase recruitment factor)
- BAD (BCL2 associated agonist of cell death)
- WNT3 (Wnt family member 3)
- TBX2 (T-box transcription factor 2)

Set: Lung agenesis
